Organism: Homo sapiens
Source: miEAA, miRTarBase mature

microRNAs (2):
- hsa-miR-331-3p
- hsa-miR-331-5p

microRNA set: PKIG
